microRNA set: Peyer's patch morphogenesis (GO:0061146)
Species: Mus musculus
Database: miEAA, GO Annotations indirect mature

microRNAs (16):
- mmu-miR-703
- mmu-miR-1912-3p
- mmu-miR-10a-5p
- mmu-miR-10b-5p
- mmu-miR-339-5p
- mmu-miR-3082-5p
- mmu-miR-128-3p
- mmu-miR-1249-3p
- mmu-miR-344d-3p
- mmu-miR-344e-3p
- mmu-miR-27a-3p
- mmu-miR-875-3p
- mmu-miR-665-3p
- mmu-miR-27b-3p
- mmu-miR-410-3p
- mmu-miR-706
